Factor: REST (RE1 silencing transcription factor)
Organism: Homo sapiens
Source: GTRD 20.06 (part 7 of 8)
Method: at least one ChIP-seq meta-cluster of the factor in the promoter, -1000 to +100 bp from the transcription start site

Bound genes, continued:
PQBP1, PRADC1, PRAF2, PRAG1, PRAME, PRAME-AS, PRAMENP, PRANCR, PRB2, PRC1, PRCC, PRCD, PRCP, PRDM1, PRDM10, PRDM10-DT, PRDM11, PRDM15, PRDM16, PRDM16-DT, PRDM2, PRDM4, PRDM5, PRDM6-AS1, PRDM8,
PRDM9, PRDX1, PRDX2, PRDX3, PRDX4, PRDX5, PRDX6, PREB, PRECSIT, PRELID1, PRELID2, PRELID3A, PRELID3B, PRELID3BP5, PREP, PREPL, PREX1, PREX2, PRG3, PRG4, PRH1, PRH1-PRR4, PRICKLE1, PRICKLE2, PRICKLE2-AS3,
PRICKLE3, PRIM1, PRIM2, PRIMA1, PRIMPOL, PRKAA1, PRKAB1, PRKAB1-AS1, PRKAB2, PRKACA, PRKACB, PRKAG1, PRKAG2, PRKAG3, PRKAR1A, PRKAR1B, PRKAR2A, PRKAR2A-AS1, PRKAR2B, PRKCA, PRKCB, PRKCD, PRKCE, PRKCG, PRKCH,
PRKCI, PRKCQ, PRKCQ-AS1, PRKCSH, PRKCZ, PRKCZ-DT, PRKD1, PRKD2, PRKD3, PRKD3-DT, PRKDC, PRKG1-AS1, PRKG2, PRKN, PRKRA, PRKRIP1, PRKY, PRLH, PRLHR, PRLR, PRM2, PRMT1, PRMT2, PRMT2IP, PRMT3,
PRMT5, PRMT5-DT, PRMT6, PRMT7, PRMT8, PRMT9, PRNP, PRNT, PRO1804, PROC, PROCA1, PROCR, PRODH2, PRODHLP, PROK1, PROM1, PRORP, PRORSD1P, PROS1, PROSER1, PROSER2, PROSER2-AS1, PROSER3, PROX1, PROX1-AS1,
PROZ, PRP4K, PRPF18, PRPF19, PRPF3, PRPF31, PRPF38A, PRPF38B, PRPF39, PRPF39-DT, PRPF4, PRPF40A, PRPF40B, PRPF6, PRPF8, PRPS1, PRPS2, PRPSAP1, PRPSAP2, PRR11, PRR12, PRR13, PRR14, PRR14L, PRR15,
PRR15L, PRR16, PRR29, PRR29-AS1, PRR3, PRR36, PRR4, PRR5, PRR5-ARHGAP8, PRR5L, PRR7, PRR9, PRRC1, PRRC2A, PRRC2B, PRRC2C, PRRG1, PRRG2, PRRG3, PRRT1, PRRT1B, PRRT2, PRRT3, PRRT3-AS1, PRRT4,
PRRX1, PRRX2-AS1, PRSS12, PRSS16, PRSS21, PRSS22, PRSS23, PRSS27, PRSS3, PRSS30P, PRSS35, PRSS36, PRSS48, PRSS51, PRSS56, PRTFDC1, PRTG, PRTN3, PRUNE1, PRUNE2, PRXL2A, PRXL2B, PRXL2C, PSAP, PSAT1,
PSCA, PSD, PSD2, PSD2-AS1, PSD3, PSD4, PSEN1, PSEN2, PSENEN, PSG4, PSIP1, PSKH1, PSKH2, PSMA1, PSMA2, PSMA2P3, PSMA3, PSMA3-AS1, PSMA4, PSMA5, PSMA6, PSMA7, PSMB1, PSMB10, PSMB2,
PSMB3, PSMB4, PSMB5, PSMB6, PSMB7, PSMB8, PSMB8-AS1, PSMB9, PSMC1, PSMC2, PSMC3, PSMC3IP, PSMC4, PSMC5, PSMC6, PSMD1, PSMD10, PSMD11, PSMD12, PSMD13, PSMD14, PSMD14-DT, PSMD2, PSMD3, PSMD4,
PSMD5, PSMD6, PSMD7, PSMD7-DT, PSMD8, PSMD9, PSME1, PSME2, PSME3, PSME3IP1, PSME4, PSMF1, PSMG1, PSMG2, PSMG3, PSMG3-AS1, PSMG4, PSORS1C1, PSPC1, PSPH, PSRC1, PSTK, PSTPIP1, PTAR1, PTBP1,
PTBP2, PTBP3, PTCD1, PTCD2, PTCD3, PTCH1, PTCH2, PTCHD1, PTCHD4, PTDSS1, PTDSS2, PTEN, PTENP1, PTENP1-AS, PTER, PTGDS, PTGER1, PTGER4, PTGES2, PTGES2-DT, PTGES3, PTGES3L, PTGES3L-AARSD1, PTGFR, PTGFRN,
PTGIR, PTGIS, PTGR1, PTGR2, PTGR3, PTGS1, PTGS2, PTH1R, PTH2R, PTHLH, PTK2, PTK2B, PTK6, PTK7, PTMA, PTMS, PTOV1, PTOV1-AS1, PTP4A1, PTP4A2, PTP4A3, PTPA, PTPDC1, PTPMT1, PTPN1,
PTPN11, PTPN12, PTPN13, PTPN14, PTPN18, PTPN2, PTPN20, PTPN21, PTPN22, PTPN23, PTPN23-DT, PTPN4, PTPN5, PTPN6, PTPN7, PTPN9, PTPRA, PTPRB, PTPRD, PTPRE, PTPRF, PTPRG, PTPRG-AS1, PTPRH, PTPRJ,
PTPRK, PTPRM, PTPRN, PTPRN2, PTPRO, PTPRR, PTPRS, PTPRT, PTPRT-DT, PTPRU, PTPRZ1, PTRH1, PTRH2, PTRHD1, PTS, PTTG1, PTTG1IP, PTX3, PUDP, PUF60, PUM1, PUM2, PUM3, PURA, PURB,
PURG, PURPL, PUS1, PUS10, PUS3, PUS7, PUS7L, PUSL1, PVR, PVT1, PWP1, PWWP2A, PWWP2B, PWWP3A, PWWP4, PXDC1, PXDN, PXK, PXMP2, PXMP4, PXN, PXN-AS1, PXT1, PXYLP1, PYCARD,
PYCARD-AS1, PYCR1, PYCR2, PYCR3, PYGB, PYGL, PYGM, PYGO1, PYGO2, PYM1, PYROXD1, PYROXD2, PYURF, PYY, QARS1, QDPR, QKI, QNG1, QPCT, QPCTL, QRFP, QRICH1, QRSL1, QSER1, QSOX1,
QSOX2, QTGAL, QTMAN, QTRT1, QTRT2, R3HCC1, R3HCC1L, R3HDM1, R3HDM2, R3HDM2-DT, R3HDM4, R3HDML-AS1, RAB10, RAB11A, RAB11B, RAB11B-AS1, RAB11FIP1, RAB11FIP2, RAB11FIP3, RAB11FIP4, RAB11FIP5, RAB12, RAB13, RAB14, RAB15,
RAB17, RAB17-DT, RAB18, RAB1A, RAB1B, RAB20, RAB21, RAB22A, RAB23, RAB24, RAB26, RAB27A, RAB27B, RAB28, RAB29, RAB2A, RAB2B, RAB30, RAB30-DT, RAB31, RAB32, RAB33A, RAB33B, RAB33B-AS1, RAB34,
RAB35, RAB35-AS1, RAB36, RAB37, RAB39A, RAB3A, RAB3B, RAB3C, RAB3D, RAB3GAP1, RAB3GAP2, RAB3IL1, RAB3IP, RAB3IP-DT, RAB40B, RAB40C, RAB42, RAB43, RAB4A, RAB4A-AS1, RAB4B, RAB5A, RAB5B, RAB5C, RAB5IF,
RAB6A, RAB6B, RAB6D, RAB7A, RAB8A, RAB8B, RAB9A, RAB9B, RABAC1, RABEP1, RABEP2, RABEPK, RABGAP1, RABGAP1L, RABGAP1L-AS1, RABGAP1L-DT, RABGEF1, RABGGTA, RABGGTB, RABIF, RABL2A, RABL2B, RABL3, RABL6, RAC1,
RAC3, RACGAP1, RACK1, RAD1, RAD17, RAD18, RAD21, RAD21-AS1, RAD21L1, RAD23A, RAD23B, RAD50, RAD51, RAD51-AS1, RAD51AP1, RAD51AP2, RAD51B, RAD51C, RAD51D, RAD52, RAD54B, RAD54L, RAD9A, RAD9B, RADIL,
RADX, RAE1, RAET1E, RAET1E-AS1, RAET1G, RAET1K, RAF1, RAG1, RAG2, RAI1, RAI14, RAI2, RALA, RALB, RALBP1, RALGAPA1, RALGAPA1P1, RALGAPA2, RALGAPB, RALGDS, RALGPS1, RALGPS2, RALY, RALYL, RAMAC,
RAMACL, RAMP1, RAMP2, RAMP2-AS1, RAN, RANBP1, RANBP10, RANBP17, RANBP2, RANBP3, RANBP3-DT, RANBP6, RANBP9, RANGAP1, RANGRF, RAP1A, RAP1B, RAP1GAP, RAP1GAP2, RAP1GDS1, RAP2A, RAP2B, RAP2C, RAP2C-AS1, RAPGEF1,
RAPGEF2, RAPGEF3, RAPGEF4, RAPGEF5, RAPGEF6, RAPGEFL1, RAPH1, RAPSN, RARA, RARB, RARG, RARS1, RARS2, RASA1, RASA2, RASAL1, RASAL2, RASAL2-AS1, RASD1, RASD2, RASGEF1B, RASGEF1C, RASGRF1, RASGRP1, RASGRP2,
RASGRP3, RASGRP4, RASIP1, RASL10B, RASL11A, RASL11B, RASL12, RASSF1, RASSF1-AS1, RASSF10, RASSF2, RASSF3, RASSF3-AS1, RASSF4, RASSF5, RASSF7, RASSF8, RASSF8-AS1, RAVER1, RAVER2, RB1, RB1-DT, RB1CC1, RBAK, RBAK-RBAKDN,
RBAKDN, RBBP4, RBBP5, RBBP6, RBBP7, RBBP8, RBBP8-AS1, RBBP8NL, RBBP9, RBCK1, RBFA, RBFOX1, RBFOX2, RBFOX3, RBIS, RBKS, RBL1, RBL2, RBM10, RBM11, RBM12, RBM12B, RBM12B-DT, RBM14, RBM14-RBM4,
RBM15, RBM15-AS1, RBM15B, RBM17, RBM18, RBM19, RBM20, RBM22, RBM23, RBM24, RBM25, RBM26, RBM26-AS1, RBM27, RBM27-POU4F3, RBM28, RBM3, RBM33, RBM33-DT, RBM34, RBM38, RBM39, RBM4, RBM41, RBM42,
RBM43, RBM45, RBM47, RBM48, RBM4B, RBM5, RBM6, RBM7, RBM8A, RBMS1, RBMS2, RBMS3, RBMS3-AS2, RBMS3-AS3, RBMX, RBMXL1, RBP1, RBP4, RBPJ, RBPJL, RBPMS, RBPMS-AS1, RBSN, RBX1, RC3H1,
RC3H1-DT, RC3H2, RCAN1, RCAN2, RCAN2-DT, RCAN3, RCBTB1, RCBTB2, RCC1, RCC1L, RCC2, RCC2-AS1, RCCD1, RCE1, RCHY1, RCL1, RCN1, RCN2, RCN3, RCOR1, RCOR2, RCOR3, RCSD1, RDH10, RDH10-AS1,
RDH11, RDH13, RDH14, RDH5, RDH8, RDM1, RDM1P5, RDUR, RDX, REC8, RECQL, RECQL4, RECQL5, REDIC1, REEP2, REEP3, REEP4, REEP5, REEP6, REG4, REL, REL-DT, RELA, RELB, RELCH,
RELL1, RELL2, RELN, RELT, REM2, REPIN1, REPIN1-AS1, REPS1, REPS2, RER1, RERE, RERG, RESF1, RESP18, REST, RET, RETREG1, RETREG1-AS1, RETREG2, RETREG3, RETSAT, REV1, REV3L, REX1BD, REXO1,
REXO2, REXO4, REXO5, RF02164, RFC1, RFC2, RFC3, RFC4, RFC5, RFESD, RFFL, RFK, RFNG, RFT1, RFTN1, RFWD3, RFX1, RFX2, RFX2-AS1, RFX3, RFX4, RFX5, RFX5-AS1, RFX7, RFX8,
RFXANK, RFXAP, RGCC, RGL1, RGL2, RGL4, RGMA, RGMB, RGMB-AS1, RGN, RGP1, RGPD8, RGR, RGS1, RGS10, RGS12, RGS14, RGS16, RGS17, RGS19, RGS2, RGS20, RGS22, RGS3, RGS4,
RGS5, RGS6, RGS7, RGS7BP, RGS8, RGS9, RGS9BP, RGSL1, RHAG, RHBDD1, RHBDD2, RHBDD3, RHBDF1, RHBDF1P1, RHBDF2, RHBDL1, RHBDL3, RHBG, RHCE, RHEB, RHEBL1, RHEBP3, RHEX, RHNO1, RHOA,
RHOB, RHOBTB1, RHOBTB2, RHOBTB2-AS1, RHOBTB3, RHOC, RHOD, RHOF, RHOG, RHOH, RHOJ, RHOQ, RHOT1, RHOT2, RHOV, RHOXF1-AS1, RHOXF1P1, RHOXF1P2, RHPN1, RHPN1-AS1, RHPN2, RIBC1, RIBC2, RIC1, RIC3,
RIC3-DT, RIC8A, RIC8B, RICTOR, RIDA, RIF1, RIGI, RIIAD1, RILP, RILPL1, RILPL2, RIMKLA, RIMKLB, RIMOC1, RIMS1, RIMS2, RIMS3, RIMS4, RIN1, RIN2, RIN3, RING1, RINT1, RIOK1, RIOK2,
RIOK3, RIOX1, RIOX2, RIPK1, RIPK2, RIPK4, RIPOR1, RIPOR2, RIPOR3, RIPOR3-AS1, RIPPLY2, RIT1, RITA1, RLF, RLIG1, RLIM, RLN3, RMC1, RMDN1, RMDN2, RMDN3, RMI1, RMI2, RMND1, RMND5A,
RMND5B, RMP24, RMP64, RMRP, RMST, RN7SK, RN7SKP11, RN7SKP112, RN7SKP114, RN7SKP12, RN7SKP151, RN7SKP152, RN7SKP168, RN7SKP175, RN7SKP192, RN7SKP193, RN7SKP213, RN7SKP241, RN7SKP244, RN7SKP252, RN7SKP253, RN7SKP276, RN7SKP281, RN7SKP54, RN7SKP9,
RN7SKP92, RN7SL1, RN7SL116P, RN7SL160P, RN7SL168P, RN7SL181P, RN7SL2, RN7SL202P, RN7SL208P, RN7SL209P, RN7SL228P, RN7SL260P, RN7SL26P, RN7SL3, RN7SL30P, RN7SL341P, RN7SL346P, RN7SL34P, RN7SL36P, RN7SL371P, RN7SL382P, RN7SL38P, RN7SL402P, RN7SL418P, RN7SL435P,
RN7SL444P, RN7SL45P, RN7SL468P, RN7SL473P, RN7SL480P, RN7SL494P, RN7SL516P, RN7SL519P, RN7SL521P, RN7SL525P, RN7SL52P, RN7SL535P, RN7SL559P, RN7SL570P, RN7SL621P, RN7SL653P, RN7SL672P, RN7SL688P, RN7SL692P, RN7SL698P, RN7SL72P, RN7SL732P, RN7SL736P, RN7SL749P, RN7SL771P,
RN7SL774P, RN7SL778P, RN7SL782P, RN7SL784P, RN7SL812P, RN7SL82P, RN7SL832P, RN7SL93P, RNA5S12, RNA5S17, RNA5SP107, RNA5SP131, RNA5SP146, RNA5SP148, RNA5SP155, RNA5SP158, RNA5SP179, RNA5SP18, RNA5SP190, RNA5SP200, RNA5SP21, RNA5SP242, RNA5SP243, RNA5SP244, RNA5SP276,
RNA5SP283, RNA5SP288, RNA5SP302, RNA5SP304, RNA5SP323, RNA5SP324, RNA5SP34, RNA5SP387, RNA5SP392, RNA5SP400, RNA5SP456, RNA5SP474, RNA5SP477, RNA5SP481, RNA5SP486, RNA5SP490, RNA5SP492, RNA5SP493, RNA5SP532, RNA5SP60, RNA5SP75, RNA5SP79, RNA5SP96, RNASE11, RNASE4,
RNASE6, RNASEH1, RNASEH1-DT, RNASEH1P2, RNASEH2A, RNASEH2B, RNASEH2C, RNASEK, RNASEK-C17orf49, RNASET2, RND1, RND2, RND3, RNF10, RNF103, RNF103-CHMP3, RNF11, RNF111, RNF112, RNF113A, RNF114, RNF115, RNF121, RNF122, RNF123,
RNF125, RNF126, RNF126P1, RNF128, RNF13, RNF130, RNF135, RNF138, RNF139, RNF139-DT, RNF14, RNF141, RNF144A, RNF144B, RNF145, RNF146, RNF149, RNF150, RNF152, RNF157, RNF157-AS1, RNF166, RNF167, RNF168, RNF169,
RNF170, RNF175, RNF180, RNF181, RNF185, RNF187, RNF19A, RNF19B, RNF2, RNF20, RNF207, RNF212, RNF212B, RNF213, RNF213-AS1, RNF214, RNF215, RNF216, RNF216P1, RNF217, RNF217-AS1, RNF220, RNF224, RNF225, RNF227,
RNF24, RNF25, RNF26, RNF31, RNF32, RNF32-AS1, RNF32-DT, RNF34, RNF38, RNF4, RNF40, RNF41, RNF43, RNF44, RNF5, RNF6, RNF7, RNF8, RNFT1, RNFT1-DT, RNFT2, RNGTT, RNH1, RNLS, RNMT,
RNPC3, RNPC3-DT, RNPEP, RNPEPL1, RNPS1, RNU1-1, RNU1-103P, RNU1-18P, RNU1-2, RNU1-38P, RNU1-47P, RNU1-5P, RNU1-6P, RNU1-77P, RNU1-8P, RNU11, RNU11-6P, RNU12, RNU2-12P, RNU2-17P, RNU2-19P, RNU2-2, RNU2-34P, RNU2-35P, RNU2-37P,
RNU2-4P, RNU2-63P, RNU4-1, RNU4-15P, RNU4-2, RNU4-24P, RNU4-40P, RNU4-43P, RNU4-71P, RNU4ATAC, RNU5A-1, RNU5A-8P, RNU5B-1, RNU5B-4P, RNU5D-1, RNU5E-1, RNU5E-10P, RNU5E-6P, RNU5F-1, RNU6-1, RNU6-1044P, RNU6-1055P, RNU6-1103P, RNU6-1106P, RNU6-1160P,
RNU6-1177P, RNU6-117P, RNU6-1189P, RNU6-119P, RNU6-1200P, RNU6-1216P, RNU6-1227P, RNU6-1231P, RNU6-1233P, RNU6-1250P, RNU6-1262P, RNU6-1276P, RNU6-1287P, RNU6-1299P, RNU6-1301P, RNU6-1309P, RNU6-1340P, RNU6-136P, RNU6-137P, RNU6-145P, RNU6-163P, RNU6-166P, RNU6-169P, RNU6-170P, RNU6-189P,
RNU6-2, RNU6-218P, RNU6-288P, RNU6-304P, RNU6-316P, RNU6-354P, RNU6-374P, RNU6-380P, RNU6-401P, RNU6-409P, RNU6-411P, RNU6-433P, RNU6-450P, RNU6-453P, RNU6-457P, RNU6-45P, RNU6-502P, RNU6-554P, RNU6-559P, RNU6-560P, RNU6-563P, RNU6-628P, RNU6-632P, RNU6-636P, RNU6-643P,
RNU6-649P, RNU6-653P, RNU6-678P, RNU6-681P, RNU6-7, RNU6-702P, RNU6-704P, RNU6-722P, RNU6-728P, RNU6-732P, RNU6-745P, RNU6-762P, RNU6-797P, RNU6-8, RNU6-800P, RNU6-813P, RNU6-826P, RNU6-847P, RNU6-883P, RNU6-9, RNU6-912P, RNU6-925P, RNU6-92P, RNU6-951P, RNU6-992P,
RNU6-993P, RNU6ATAC, RNU6ATAC20P, RNU6ATAC27P, RNU6ATAC32P, RNU7-1, RNU7-124P, RNU7-140P, RNU7-188P, RNU7-194P, RNU7-195P, RNU7-200P, RNU7-27P, RNU7-38P, RNU7-42P, RNU7-57P, RNU7-60P, RNVU1-14, RNVU1-15, RNVU1-18, RNVU1-19, RNVU1-2, RNVU1-21, RNVU1-22, RNVU1-26,
RNVU1-27, RNVU1-28, RNVU1-2A, RNVU1-3, RNVU1-31, RNVU1-34, RNVU1-4, RNVU1-6, RNVU1-7, RNY1, RNY1P11, RNY3, RNY3P11, RNY3P15, RNY4, RNY4P10, RNY4P23, RO60, ROBO1, ROBO2, ROBO3, ROBO4, ROCK1, ROCK1P1, ROCK2,
ROGDI, ROM1, ROMO1, ROPN1L, ROR1, ROR2, RORA, RORA-AS1, RORB, RORC, RP1, RP2, RP9, RP9P, RPA1, RPA2, RPA3, RPAIN, RPAP1, RPAP2, RPAP3, RPE, RPEL1, RPEP1, RPF1,
RPF2, RPGR, RPGRIP1, RPGRIP1L, RPH3A, RPH3AL, RPIA, RPL10, RPL10A, RPL10P16, RPL10P2, RPL11, RPL12, RPL12P24, RPL13, RPL13A, RPL13P12, RPL13P14, RPL13P5, RPL14, RPL15, RPL17, RPL17-C18orf32, RPL17P1, RPL17P3,
RPL17P41, RPL18, RPL18A, RPL18AP3, RPL18AP5, RPL18P2, RPL18P5, RPL19, RPL21, RPL21P10, RPL21P102, RPL21P18, RPL21P25, RPL21P42, RPL21P57, RPL21P74, RPL22, RPL22L1, RPL22P19, RPL23, RPL23A, RPL23AP15, RPL23AP21, RPL23AP40, RPL23AP5,
RPL23AP7, RPL23AP78, RPL23AP79, RPL23AP8, RPL23AP81, RPL23AP82, RPL23AP94, RPL24, RPL24P4, RPL26, RPL26L1, RPL26L1-AS1, RPL26P28, RPL26P32, RPL26P6, RPL27, RPL27A, RPL27AP2, RPL27AP6, RPL27P3, RPL28, RPL29, RPL29P34, RPL3, RPL30,
RPL30P12, RPL30P3, RPL30P9, RPL31, RPL31P13, RPL31P14, RPL31P21, RPL31P22, RPL31P29, RPL31P34, RPL32, RPL32P18, RPL32P22, RPL32P27, RPL32P3, RPL32P30, RPL32P35, RPL34, RPL34-DT, RPL34P26, RPL35, RPL35A, RPL35AP, RPL35P5, RPL36,
RPL36A, RPL36A-HNRNPH2, RPL36AL, RPL36AP21, RPL36AP37, RPL37, RPL37A, RPL37A-DT, RPL37AP2, RPL37AP4, RPL37P14, RPL38, RPL39, RPL39L, RPL39P28, RPL3P2, RPL4, RPL41, RPL4P4, RPL5, RPL5P1, RPL5P11, RPL5P22, RPL5P24, RPL5P4,
RPL6, RPL6P17, RPL7, RPL7A, RPL7AP17, RPL7AP26, RPL7AP47, RPL7AP56, RPL7AP60, RPL7AP70, RPL7AP8, RPL7L1, RPL7L1P8, RPL7P12, RPL7P3, RPL7P52, RPL8, RPL8P2, RPL8P5, RPL9, RPL9P14, RPL9P24, RPL9P25, RPL9P33, RPLP0,
RPLP0P12, RPLP0P2, RPLP0P4, RPLP1, RPLP2, RPLP2P4, RPN1, RPN2, RPP14, RPP21, RPP25, RPP25L, RPP30, RPP38, RPP38-DT, RPP40, RPPH1, RPRD1A, RPRD1B, RPRD2, RPRM, RPRML, RPS10, RPS10-NUDT3, RPS11,
RPS11P5, RPS12, RPS12P6, RPS13, RPS14, RPS14P1, RPS15, RPS15A, RPS15AP11, RPS15AP23, RPS15AP29, RPS15P2, RPS16, RPS16P1, RPS17, RPS18, RPS18P12, RPS18P3, RPS19, RPS19BP1, RPS2, RPS20, RPS20P17, RPS20P28, RPS20P29,
RPS21, RPS21-DT, RPS23, RPS23P5, RPS24, RPS24P12, RPS25, RPS25P3, RPS26, RPS27, RPS27A, RPS27AP16, RPS27AP4, RPS27L, RPS28, RPS29, RPS29P25, RPS29P26, RPS29P6, RPS2P36, RPS2P37, RPS2P46, RPS3, RPS3A, RPS3P3,
RPS4X, RPS4XP16, RPS4Y1, RPS5, RPS5P3, RPS6, RPS6KA1, RPS6KA2, RPS6KA3, RPS6KA4, RPS6KA5, RPS6KA6, RPS6KB1, RPS6KB2, RPS6KC1, RPS6KL1, RPS6P17, RPS6P5, RPS7, RPS8, RPS8P8, RPS9, RPSA, RPSAP17, RPSAP31,
RPTOR, RPUSD1, RPUSD2, RPUSD3, RPUSD4, RRAD, RRAGA, RRAGAP1, RRAGB, RRAGC, RRAGC-DT, RRAGD, RRAS, RRAS2, RRBP1, RREB1, RRM1, RRM2, RRM2B, RRN3, RRN3P1, RRP1, RRP12, RRP15, RRP1B,
RRP36, RRP7A, RRP7BP, RRP8, RRP9, RRS1, RRS1-DT, RSAD1, RSAD2, RSBN1, RSBN1L, RSF1, RSL1D1, RSL24D1, RSPH1, RSPH1-DT, RSPH14, RSPH3, RSPH4A, RSPO2, RSPO4, RSPRY1, RSRC1, RSRC2, RSRP1,
RSU1, RTBDN, RTBDN-AS1, RTCA, RTCB, RTEL1, RTEL1-TNFRSF6B, RTF1, RTF2, RTKN, RTKN2, RTL10, RTL5, RTL6, RTL8A, RTL8B, RTL8C, RTL9, RTN1, RTN2, RTN3, RTN4, RTN4IP1, RTN4R, RTN4RL1,
RTN4RL2, RTP3, RTRAF, RTTN, RUBCN, RUBCNL, RUFY1, RUFY1-AS1, RUFY2, RUFY3, RUFY4, RUMY1, RUMY2, RUNDC1, RUNDC3A, RUNDC3B, RUNX1T1, RUNX2, RUNX3, RUSC1, RUSC1-AS1, RUSC2, RUSF1, RUSF1-DT, RUVBL1,
RUVBL1-AS1, RUVBL2, RWDD1, RWDD2A, RWDD2B, RWDD3, RWDD3-DT, RWDD4, RXFP3, RXFP4, RXRA, RXRB, RXYLT1, RYK, RYR1, RYR2, RYR3, S100A1, S100A10, S100A11, S100A13, S100A14, S100A15A, S100A16, S100A2,
S100A3, S100A4, S100A5, S100A6, S100A7, S100A7A, S100A7P1, S100A8, S100A9, S100B, S100P, S100PBP, S100Z, S1PR1, S1PR2, SAA4, SAAL1, SAC3D1, SACK1A, SACK1B, SACK1D, SACK1E, SACK1G, SACM1L, SAE1,
SAFB, SAFB2, SAILR, SALL1, SALL2, SALL3, SALL4P4, SAMD10, SAMD11, SAMD12, SAMD13, SAMD14, SAMD15, SAMD3, SAMD4A, SAMD4B, SAMD5, SAMD8, SAMD9, SAMHD1, SAMM50, SAMMSON, SAMSN1, SAMTOR, SANBR,
SAP130, SAP18, SAP18P1, SAP30, SAP30-DT, SAP30BP, SAP30BP-AS1, SAP30L, SAP30L-AS1, SAPCD1, SAPCD2, SAR1A, SAR1B, SARAF, SARDH, SARM1, SARNP, SARS1, SARS2, SART1, SART3, SASH1, SASS6, SAT1, SAT1-DT,
SAT2, SATB1, SATB2, SATB2-AS1, SATL1, SAV1, SAXO1, SAXO2, SAXO3, SAXO4, SAXO5, SAXO6, SAYSD1, SBDS, SBDSP1, SBF1, SBF2, SBF2-AS1, SBK1, SBK3, SBNO1, SBNO1-AS1, SBNO2, SC5D, SCAANT1,
SCAF1, SCAF11, SCAF4, SCAF8, SCAI, SCAMP1, SCAMP1-AS1, SCAMP2, SCAMP3, SCAMP4, SCAMP5, SCAND1, SCAND3, SCAND3-AS1, SCAP, SCAPER, SCARA3, SCARA5, SCARB1, SCARB2, SCARF2, SCARNA13, SCARNA16, SCARNA17, SCARNA2,
SCAT1, SCAT2, SCAT8, SCCPDH, SCD, SCD5, SCFD1, SCFD2, SCG2, SCG3, SCG5, SCG5-AS1, SCGB1C1, SCGB1D2, SCGB1D4, SCGB1D5P, SCGB2A1, SCGN, SCHIP1, SCIMP, SCIRT, SCLT1, SCLY, SCMH1, SCMH1-DT,
SCML1, SCML2, SCML4, SCN1A, SCN1B, SCN2A, SCN3A, SCN3B, SCN4B, SCN5A, SCN8A, SCN9A, SCNN1A, SCNN1G, SCO1, SCO2, SCOC, SCP2, SCPEP1, SCRIB, SCRN1, SCRN2, SCRN3, SCRT1, SCRT2,
SCTR, SCTR-AS1, SCUBE1, SCUBE1-AS1, SCUBE2, SCYL1, SCYL2, SCYL2P1, SCYL3, SDAD1, SDAD1P1, SDAD1P3, SDC1, SDC2, SDC4, SDCBP, SDCBP2, SDCBP2-AS1, SDCCAG8, SDE2, SDF2, SDF2L1, SDF4, SDHA, SDHAF1,
SDHAF2, SDHAF3, SDHAF4, SDHAP1, SDHAP2, SDHAP3, SDHAP4, SDHB, SDHBP1, SDHC, SDHD, SDK1, SDK2, SDR39U1, SDR42E1, SDR42E1P5, SDS, SDSL, SEC11A, SEC11C, SEC13, SEC14L1, SEC14L2, SEC14L5, SEC16A,
SEC1P, SEC22A, SEC22B, SEC22C, SEC23A, SEC23A-AS1, SEC23B, SEC23IP, SEC24A, SEC24B, SEC24B-AS1, SEC24C, SEC24D, SEC31A, SEC31B, SEC61A1, SEC61A2, SEC61B, SEC61G, SEC61G-DT, SEC62, SEC63, SECISBP2, SECISBP2L, SEH1L,
SEL1L, SEL1L2, SEL1L3, SELENBP1, SELENOF, SELENOH, SELENOI, SELENOK, SELENOM, SELENON, SELENOO, SELENOOLP, SELENOP, SELENOS, SELENOT, SELENOV, SELENOW, SELL, SELPLG, SEM1, SEMA3A, SEMA3B, SEMA3C, SEMA3D, SEMA3E,
SEMA3F, SEMA3G, SEMA4A, SEMA4B, SEMA4C, SEMA4D, SEMA4F, SEMA4G, SEMA5B, SEMA6A, SEMA6A-AS1, SEMA6B, SEMA6C, SEMA6D, SEMA7A, SENP1, SENP2, SENP3, SENP5, SENP6, SENP7, SENP8, SEPHS1, SEPHS2, SEPSECS,
SEPTIN1, SEPTIN10, SEPTIN11, SEPTIN2, SEPTIN3, SEPTIN4, SEPTIN4-AS1, SEPTIN5, SEPTIN6, SEPTIN7, SEPTIN7-DT, SEPTIN7P13, SEPTIN7P2, SEPTIN7P6, SEPTIN7P9, SEPTIN8, SEPTIN9, SEPTIN9-DT, SERAC1, SERBP1, SERF2, SERGEF, SERHL2, SERINC1, SERINC2,
SERINC3, SERINC4, SERINC5, SERP1, SERPINA1, SERPINA10, SERPINA11, SERPINA3, SERPINA5, SERPINB1, SERPINB10, SERPINB6, SERPINB8, SERPINB9, SERPINC1, SERPIND1, SERPINE1, SERPINE2, SERPINF1, SERPINF2, SERPINH1, SERPINI1, SERTAD1, SERTAD2, SERTAD3,
SERTAD3-AS1, SERTAD4, SERTM2, SESN1, SESN2, SESN3, SESTD1, SET, SETBP1, SETBP1-DT, SETD1A, SETD1B, SETD2, SETD3, SETD4, SETD5, SETD6, SETD9, SETDB1, SETDB2, SETMAR, SETX, SEZ6, SEZ6L, SEZ6L2,
SF1, SF3A1, SF3A2, SF3A3, SF3B1, SF3B2, SF3B3, SF3B4, SF3B5, SF3B6, SFI1, SFMBT1, SFMBT2, SFN, SFPQ, SFPQP1, SFR1, SFRP1, SFRP4, SFSWAP, SFT2D1, SFT2D2, SFT2D3, SFTA2, SFXN1,
SFXN2, SFXN3, SFXN4, SFXN5, SGCB, SGCE, SGCZ, SGF29, SGIP1, SGK1, SGK2, SGK3, SGMS1, SGMS2, SGO1, SGO2, SGPL1, SGPP1, SGSH, SGSM1, SGSM2, SGSM3, SGTA, SGTB, SH2B1,
SH2B2, SH2B3, SH2D2A, SH2D3C, SH2D4A, SH2D4B, SH2D5, SH2D6, SH2D7, SH3BGR, SH3BGRL, SH3BGRL2, SH3BGRL3, SH3BP1, SH3BP2, SH3BP4, SH3BP5, SH3BP5-AS1, SH3BP5L, SH3D19, SH3GL1, SH3GL3, SH3GLB1, SH3GLB2, SH3KBP1,
SH3PXD2A, SH3PXD2B, SH3RF1, SH3RF2, SH3RF3, SH3TC1, SH3TC2, SH3TC2-DT, SH3YL1, SHANK1, SHANK2, SHARPIN, SHB, SHBG, SHC1, SHC3, SHC4, SHCBP1, SHF, SHFL, SHH, SHISA2, SHISA3, SHISA4, SHISA5,
SHISA9, SHISAL2A, SHISAL2B, SHKBP1, SHLD1, SHLD2, SHLD2P1, SHLD3, SHMT1, SHMT2, SHOC1, SHOC2, SHOX2, SHPK, SHPRH, SHQ1, SHROOM1, SHROOM3, SHROOM4, SHTN1, SIAE, SIAH1, SIAH2, SIDT1, SIDT2,
SIGIRR, SIGLEC10, SIGLEC15, SIGLEC6, SIGMAR1, SIK2, SIK3, SIKE1, SIL1, SIM1, SIM2, SIN3A, SIN3B, SINHCAF, SIPA1, SIPA1L1, SIPA1L1-AS1, SIPA1L3, SIRAL1, SIRAL2, SIRPA, SIRT1, SIRT2, SIRT3, SIRT4,
SIRT5, SIRT6, SIRT7, SIVA1, SIX1, SIX4, SIX5, SIX6, SKA1, SKA2, SKA3, SKAP1, SKAP2, SKI, SKIC2, SKIC3, SKIC8, SKIDA1, SKIL, SKOR1, SKOR1-AS1, SKOR2, SKP1, SKP2, SLA,
SLAIN1, SLAIN2, SLAMF1, SLAMF6, SLAMF7, SLAMF8, SLBP, SLC10A2, SLC10A3, SLC10A7, SLC11A2, SLC12A1, SLC12A2, SLC12A2-DT, SLC12A4, SLC12A5, SLC12A5-AS1, SLC12A6, SLC12A7, SLC12A8, SLC12A9, SLC12A9-AS1, SLC13A2, SLC13A3, SLC13A5,
SLC14A2, SLC15A3, SLC15A4, SLC16A1, SLC16A10, SLC16A13, SLC16A14, SLC16A1P1, SLC16A2, SLC16A3, SLC16A5, SLC16A6, SLC16A7, SLC16A9, SLC17A1, SLC17A2, SLC17A3, SLC17A5, SLC17A6, SLC17A6-DT, SLC17A7, SLC17A9, SLC18A1, SLC18A3, SLC18B1,
SLC19A1, SLC19A2, SLC1A1, SLC1A2, SLC1A2-AS2, SLC1A3, SLC1A4, SLC1A5, SLC1A6, SLC20A1, SLC20A2, SLC22A1, SLC22A10, SLC22A11, SLC22A14, SLC22A15, SLC22A17, SLC22A2, SLC22A23, SLC22A4, SLC22A5, SLC22A7, SLC22A8, SLC22A9, SLC23A1,
SLC23A2, SLC23A3, SLC24A1, SLC24A3, SLC25A1, SLC25A10, SLC25A11, SLC25A12, SLC25A13, SLC25A15, SLC25A16, SLC25A17, SLC25A18, SLC25A19, SLC25A20, SLC25A21, SLC25A22, SLC25A23, SLC25A24, SLC25A25, SLC25A26, SLC25A27, SLC25A28, SLC25A29, SLC25A3,
SLC25A30, SLC25A32, SLC25A33, SLC25A35, SLC25A36, SLC25A37, SLC25A38, SLC25A39, SLC25A3P1, SLC25A4, SLC25A40, SLC25A42, SLC25A44, SLC25A45, SLC25A46, SLC25A47, SLC25A48, SLC25A5, SLC25A5-AS1, SLC25A51, SLC25A53, SLC25A6, SLC26A1, SLC26A10P, SLC26A11,
SLC26A2, SLC26A4, SLC26A5, SLC26A6, SLC26A8, SLC27A1, SLC27A2, SLC27A3, SLC27A4, SLC27A5, SLC27A6, SLC28A1, SLC28A2-AS1, SLC29A1, SLC29A2, SLC29A3, SLC2A1, SLC2A1-DT, SLC2A10, SLC2A11, SLC2A12, SLC2A13, SLC2A14, SLC2A2, SLC2A3,
SLC2A4, SLC2A4RG, SLC2A5, SLC2A6, SLC2A8, SLC2A9, SLC2A9-AS1, SLC30A1, SLC30A10, SLC30A3, SLC30A4, SLC30A5, SLC30A6, SLC30A6-DT, SLC30A7, SLC30A9, SLC31A1, SLC31A2, SLC32A1, SLC33A1, SLC33A2, SLC34A1, SLC34A2, SLC35A1, SLC35A2,
SLC35A3, SLC35A4, SLC35A5, SLC35B1, SLC35B2, SLC35B3, SLC35B4, SLC35C1, SLC35D1, SLC35D2, SLC35D3, SLC35D4, SLC35E1, SLC35E2B, SLC35E3, SLC35E4, SLC35F1, SLC35F2, SLC35F3, SLC35F4, SLC35F5, SLC35F6, SLC35G1, SLC35G2, SLC35H1,
SLC36A1, SLC36A2, SLC36A4, SLC37A1, SLC37A2, SLC37A3, SLC37A4, SLC38A1, SLC38A10, SLC38A11, SLC38A12, SLC38A2, SLC38A2-AS1, SLC38A4, SLC38A4-AS1, SLC38A5, SLC38A6, SLC38A7, SLC38A8, SLC38A9, SLC39A1, SLC39A10, SLC39A11, SLC39A13, SLC39A14,
SLC39A3, SLC39A4, SLC39A5, SLC39A6, SLC39A7, SLC39A8, SLC39A9, SLC3A2, SLC40A1, SLC41A1, SLC41A2, SLC41A3, SLC41A3-AS1, SLC43A1, SLC43A2, SLC43A3, SLC44A1, SLC44A2, SLC44A4, SLC45A1, SLC45A3, SLC45A4, SLC45A4-AS1, SLC46A1, SLC46A3,
SLC47A1, SLC47A2, SLC48A1, SLC49A4, SLC4A1, SLC4A10, SLC4A11, SLC4A1AP, SLC4A2, SLC4A3, SLC4A4, SLC4A5, SLC4A7, SLC4A8, SLC4A8-AS1, SLC4A9, SLC50A1, SLC51B, SLC52A1, SLC52A2, SLC52A3, SLC5A10, SLC5A11, SLC5A2, SLC5A3,
SLC5A4-AS1, SLC5A6, SLC5A9, SLC60A1, SLC60A2, SLC60A2-DT, SLC61A1, SLC66A1, SLC66A1LP, SLC66A2, SLC66A3, SLC67A1, SLC67A2, SLC68A1, SLC6A1, SLC6A12, SLC6A13, SLC6A14, SLC6A15, SLC6A17, SLC6A2, SLC6A20, SLC6A3, SLC6A4, SLC6A5,
SLC6A6, SLC6A8, SLC71A1, SLC71A2, SLC71A3P, SLC75A1, SLC7A1, SLC7A10, SLC7A11, SLC7A14, SLC7A2, SLC7A4, SLC7A5, SLC7A5-AS1, SLC7A5P1, SLC7A6, SLC7A6OS, SLC7A7, SLC7A8, SLC7A9, SLC8A2, SLC8A3, SLC8B1, SLC9A1, SLC9A2,
SLC9A3-OT1, SLC9A4, SLC9A5, SLC9A6, SLC9A7, SLC9A8, SLC9B1, SLC9B2, SLC9D1, SLCO1B1, SLCO2B1, SLCO3A1, SLCO4A1, SLCO5A1, SLCO5A1-AS1, SLEAR, SLF1, SLF2, SLFN11, SLFN12L, SLFN13, SLFN5, SLFNL1, SLIRP, SLIRP-OT1,
SLIT1, SLIT2, SLIT3, SLITRK1, SLITRK3, SLITRK5, SLITRK6, SLK, SLMAP, SLPI, SLTM, SLU7, SLX4, SLX4IP, SLX9, SMAD1, SMAD2, SMAD3, SMAD3-AS1, SMAD4, SMAD5, SMAD6, SMAD7, SMAGP, SMAP1,
SMAP2, SMARCA1, SMARCA2, SMARCA4, SMARCA5, SMARCAD1, SMARCAD1-DT, SMARCAL1, SMARCB1, SMARCC1, SMARCC2, SMARCD1, SMARCD2, SMARCD3, SMARCE1, SMC1A, SMC1B, SMC2, SMC3, SMC4, SMC5, SMC6, SMCHD1, SMCO2, SMCO3,
SMCO4, SMCR8, SMDT1, SMG1, SMG1P1, SMG1P3, SMG1P5, SMG5, SMG6, SMG7, SMG7-AS1, SMG8, SMG9, SMIM10L1, SMIM10L2B, SMIM12, SMIM13, SMIM14, SMIM14-DT, SMIM15, SMIM18, SMIM19, SMIM2-AS1, SMIM20, SMIM24,
SMIM26, SMIM29, SMIM29-AS1, SMIM30, SMIM32, SMIM35, SMIM36, SMIM47, SMIM7, SMKR1, SMLR1, SMN2, SMNDC1, SMO, SMOC1, SMOX, SMPD1, SMPD2, SMPD3, SMPD4, SMPD4BP, SMPD4P1, SMPDL3A, SMPDL3B, SMS,
SMTN, SMU1, SMUG1, SMURF1, SMURF2, SMYD2, SMYD3, SMYD4, SMYD5, SNAI1, SNAI2, SNAI3, SNAI3-AS1, SNAP23, SNAP25, SNAP25-AS1, SNAP29, SNAP47, SNAP91, SNAPC1, SNAPC2, SNAPC3, SNAPC4, SNAPC5, SNAPIN,
SNCA, SNCAIP, SNCAIP-AS3, SNCB, SNCG, SND1, SNED1, SNF8, SNHG1, SNHG10, SNHG11, SNHG12, SNHG15, SNHG16, SNHG17, SNHG19, SNHG20, SNHG21, SNHG25, SNHG26, SNHG28, SNHG29, SNHG3, SNHG31, SNHG32,
SNHG33, SNHG4, SNHG5, SNHG7, SNHG8, SNIP1, SNN, SNORA10B, SNORA13, SNORA14B, SNORA16A, SNORA17A, SNORA17B, SNORA21, SNORA21B, SNORA24, SNORA24B, SNORA26, SNORA30, SNORA31B, SNORA33, SNORA37, SNORA3A, SNORA44, SNORA48,
SNORA50C, SNORA51, SNORA57, SNORA64, SNORA66, SNORA70, SNORA71D, SNORA71E, SNORA73A, SNORA73B, SNORA74C-1, SNORA78, SNORA7A, SNORA80B, SNORA84, SNORA9, SNORC, SNORD10, SNORD101, SNORD104, SNORD110, SNORD113-6, SNORD115-10, SNORD117, SNORD118,
SNORD12, SNORD12B, SNORD12C, SNORD13, SNORD13P3, SNORD14A, SNORD14C, SNORD14D, SNORD15A, SNORD16, SNORD18A, SNORD18B, SNORD1C, SNORD2, SNORD24, SNORD25, SNORD26, SNORD27, SNORD28, SNORD30, SNORD32A, SNORD33, SNORD34, SNORD35A, SNORD35B,
SNORD36A, SNORD36B, SNORD36C, SNORD37, SNORD38A, SNORD38B, SNORD3J, SNORD3P1, SNORD41, SNORD42B, SNORD43, SNORD45A, SNORD45C, SNORD46, SNORD48, SNORD49A, SNORD4A, SNORD50B, SNORD51, SNORD52, SNORD54, SNORD55, SNORD58A, SNORD58B, SNORD59A,
SNORD60, SNORD61, SNORD65, SNORD72, SNORD82, SNORD83A, SNORD83B, SNORD84, SNORD86, SNORD95, snoZ196, SNPH, SNRK, SNRNP200, SNRNP25, SNRNP27, SNRNP35, SNRNP40, SNRNP48, SNRNP70, SNRPA, SNRPA1, SNRPA1-DT, SNRPB, SNRPB2,
SNRPC, SNRPD1, SNRPD2, SNRPD3, SNRPE, SNRPEP9, SNRPF, SNRPF-DT, SNRPG, SNRPGP12, SNRPGP16, SNRPN, SNTA1, SNTB1, SNTB2, SNTG1, SNTG2, SNU13, SNUPN, SNURF, SNW1, SNX1, SNX10, SNX10-AS1, SNX11,
SNX12, SNX13, SNX14, SNX15, SNX16, SNX17, SNX18, SNX19, SNX2, SNX21, SNX22, SNX24, SNX25, SNX27, SNX29, SNX29P2, SNX3, SNX30, SNX30-DT, SNX31, SNX32, SNX33, SNX4, SNX5, SNX6,
SNX7, SNX8, SNX9, SOAT1, SOAT2, SOBP, SOCS1, SOCS2, SOCS2-AS1, SOCS3, SOCS3-DT, SOCS4, SOCS5, SOCS6, SOCS7, SOD1, SOD2, SON, SORBS1, SORBS2, SORBS3, SORCS2, SORD, SORL1, SORL1-AS1,
SORT1, SOS1, SOS2, SOWAHB, SOWAHC, SOX11, SOX12, SOX13, SOX15, SOX2, SOX2-OT, SOX21, SOX21-AS1, SOX5, SOX6, SOX9, SOX9-AS1, SP1, SP100, SP110, SP140, SP140L, SP2, SP3, SP4,
SP5, SP6, SP7, SP8, SP9, SPA17, SPACA5, SPACA6, SPACA9, SPAG1, SPAG16, SPAG4, SPAG5, SPAG7, SPAG8, SPAG9, SPANXB1, SPARC, SPARCL1, SPART, SPART-AS1, SPAST, SPATA1, SPATA12, SPATA13,
SPATA16, SPATA17, SPATA2, SPATA20, SPATA24, SPATA2L, SPATA31J1, SPATA32, SPATA33, SPATA4, SPATA41, SPATA6, SPATA6L, SPATA7, SPATC1, SPATS2, SPATS2L, SPC24, SPC25, SPCS1, SPCS2, SPCS3, SPCS3-AS1, SPDL1, SPDYA,
SPDYC, SPECC1, SPECC1-DT, SPECC1L, SPECC1L-ADORA2A, SPEF1, SPEF2, SPEG, SPEN, SPEN-AS1, SPESP1, SPG11, SPG21, SPHK1, SPHK2, SPI1, SPICE1, SPICP4, SPIDR, SPIN1, SPIN2B, SPIN3, SPIN4, SPINDOC, SPINK4,
SPINT1, SPINT2, SPINT3, SPINT4, SPIRE1, SPIRE2, SPMIP3, SPMIP4, SPMIP6, SPMIP8, SPN, SPNS1, SPNS2, SPNS3, SPO11, SPOCD1, SPOCK1, SPOCK2, SPOCK3, SPON1, SPON2, SPOP, SPOPL, SPOUT1, SPP1,
SPPL2A, SPPL2B, SPPL2C, SPPL3, SPR, SPRED1, SPRED2, SPRED3, SPRING1, SPRR2D, SPRTN, SPRY1, SPRY2, SPRY3, SPRY4, SPRYD3, SPRYD4, SPRYD7, SPSB1, SPSB3, SPSB4, SPTA1, SPTAN1, SPTB, SPTBN1
